Disease: Foot Deformities, Congenital
Species: Homo sapiens
Database: Comparative Toxicogenomics Database
Identifier: MESH:D005532

Marker or mechanism genes (4):
- FGD1 (FYVE, RhoGEF and PH domain containing 1): PMID 11940089
- PTHLH (parathyroid hormone like hormone): PMID 20170896
- TP63 (tumor protein p63): PMID 11462173
- LMNA (lamin A/C): PMID 15996213
